Organism: Macaca mulatta
Source: Gene Ontology annotations
Aspect: biological process
Evidence codes: IEA electronic annotation

Genes annotated directly (1):
- NRP2 (neuropilin 2): involved in, IEA

GO term: sensory neuron axon guidance
The process in which the migration of an axon growth cone of a sensory neuron is directed to a specific target site in response to a combination of attractive and repulsive cues. A sensory neuron is an afferent neuron conveying sensory impulses.
Identifier: GO:0097374
Parent terms: is a axon guidance
